Organism: Homo sapiens
Source: DSigDB
Evidence: text mining of abstracts

Genes named with it (78):
- TYR (tyrosinase): PMID 21520715, 23570521, 23614501, 22409631, 23110485
- BCL2 (BCL2 apoptosis regulator): PMID 21216582, 24419046, 24393263, 22404116, 22659736, 22053756
- RNASEH2A (ribonuclease H2 subunit A): PMID 23820171, 23820171, 23124926, 20621462, 20432172, 20096264
- CYP2C8 (cytochrome P450 family 2 subfamily C member 8): PMID 24026877, 20540805, 23735880, 19585468, 23210776, 20678907
- LEP (leptin): PMID 23768383, 24081320, 20148514, 24143244, 20201554, 24224922
- POLD4 (DNA polymerase delta 4, accessory subunit): PMID 23561088, 21633982, 20597478, 22575822, 23344054
- ATP8A2 (ATPase phospholipid transporting 8A2): PMID 23723325, 25007586, 23044227, 23391283, 22992992, 24363205
- GINS1 (GINS complex subunit 1): PMID 24682657, 22153515, 23658065, 23731091, 21361295, 23684442
- NFKB2 (nuclear factor kappa B subunit 2): PMID 20060025, 22659736, 24039842, 19941923, 22959858, 20934476
- LDHA (lactate dehydrogenase A): PMID 23890760, 20978867, 20492295, 22791144, 22592644, 24456358
- BBS9 (Bardet-Biedl syndrome 9): PMID 24446317, 23561070, 21563679, 23656584, 23839806, 23107743
- CROT (carnitine O-octanoyltransferase): PMID 23171407, 21810238, 23377019, 22148517, 24462969, 24490620
- MTOR (mechanistic target of rapamycin kinase): PMID 24996365, 23442640, 24176355, 24575407, 22583495, 23313609
- EDN1 (endothelin 1): PMID 23259919, 23259919, 22953822, 20037491, 20037491
- ABCA1 (ATP binding cassette subfamily A member 1): PMID 20519633, 20955649, 22821931, 21302893, 20621462, 21034468
- IL10 (interleukin 10): PMID 23729013, 22111516, 23566059, 23566059, 21785630, 24841888
- ISYNA1 (inositol-3-phosphate synthase 1): PMID 23731018, 24992625, 23654232, 20934476, 22873220, 22224493
- MMP2 (matrix metallopeptidase 2): PMID 20060025, 21165577, 22842701, 24413695, 21058201, 21942741
- DCAF7 (DDB1 and CUL4 associated factor 7): PMID 21623977, 23324587, 21235651, 21235651, 21777625, 21777625
- CASP3 (caspase 3): PMID 20564502, 22792413, 19771514, 24393263, 23294316, 22404116
- CBX8 (chromobox 8): PMID 24804077, 24804077, 20088591, 20088591, 21948980, 20574921
- FLVCR1 (FLVCR choline and heme transporter 1): PMID 22688048, 24114383, 25064275, 24667581, 23107685, 23622736
- POMGNT2 (protein O-linked mannose N-acetylglucosaminyltransferase 2 (beta 1,4-)): PMID 21318353, 21175894, 24121335, 23016307, 20223486
- LMO1 (LIM domain only 1): PMID 20107808, 21643990, 24406039, 23398515, 24370633
- TNF (tumor necrosis factor): PMID 20060025, 24565673, 23796750, 23731018, 22659736, 19941923
- MAPK3 (mitogen-activated protein kinase 3): PMID 20217837, 21166417, 21640154, 25020411, 21787688, 20096264
- ACKR5 (atypical chemokine receptor 5): PMID 24829584, 19765963, 22218934, 20201554, 21569764, 23983077
- ROS1 (ROS proto-oncogene 1, receptor tyrosine kinase): PMID 23707429, 24022073, 22238422, 24772952, 23386304, 23561088
- MMP9 (matrix metallopeptidase 9): PMID 20060025, 24214832, 22659736, 20371262, 23864892, 21517858
- PNPLA3 (patatin like domain 3, 1-acylglycerol-3-phosphate O-acyltransferase): PMID 24081320, 24336456, 24595303, 21788573, 24857007, 22142480
- VCAM1 (vascular cell adhesion molecule 1): PMID 22218934, 22906565, 22906565, 23625305, 23625305, 22791342
- ICAM1 (intercellular adhesion molecule 1): PMID 22821773, 22218934, 21695376, 23625305, 21325476, 24925752
- ACE (angiotensin I converting enzyme): PMID 20688233, 19808084, 22218934, 22872589, 23627503
- AURKB (aurora kinase B): PMID 22153515, 21360538, 23252373, 24473076, 22247267, 23830691
- DIAPH3 (diaphanous related formin 3): PMID 20118109, 21947299, 24363289, 23774374, 22794927
- MYB (MYB proto-oncogene, transcription factor): PMID 20422209, 21987119, 21763532, 21410713, 20951056, 21039563
- AATF (apoptosis antagonizing transcription factor): PMID 24995924, 24338976, 24338976, 24298210, 23380204
- ALB (albumin): PMID 24829584, 24679795, 23815082, 21103082, 22493802
- LYST (lysosomal trafficking regulator): PMID 24363030, 20309578, 22872496, 20680382, 24204712, 22148517
- IL6 (interleukin 6): PMID 22914868, 23796750, 19765963, 23001399, 22738124, 22906565
- FBXW10 (F-box and WD repeat domain containing 10): PMID 22419106, 21447791, 24604735, 24399137, 23852442
- LCN1 (lipocalin 1): PMID 22264130, 24073660, 20302076, 23605686, 22224277
- GSTK1 (glutathione S-transferase kappa 1): PMID 23029369, 23039825, 20135200, 20935176, 24490620, 23320385
- CDT1 (chromatin licensing and DNA replication factor 1): PMID 23723325, 19897037, 24177565, 20939821, 22536197
- MPO (myeloperoxidase): PMID 23832187, 21718113, 21384355, 24515522, 21565763, 21413696
- CBL (Cbl proto-oncogene): PMID 20967698, 21861718, 21861718, 21788573, 24576555
- RHO (rhodopsin): PMID 22018225, 21142104, 23413995, 23883110, 22832077, 20102149
- INS (insulin): PMID 23470220, 24577454, 23768383, 21385419, 24081320, 24244813
- EPHB2 (EPH receptor B2): PMID 20060287, 25020411, 23360684, 20432172, 20049322
- ACIN1 (apoptotic chromatin condensation inducer 1): PMID 22906096, 23107727, 24996341, 24491730, 21068183, 23883519
- ERBB2 (erb-b2 receptor tyrosine kinase 2): PMID 23748498, 23748498, 21058201, 24845816, 22575822, 22575822
- PI3 (peptidase inhibitor 3): PMID 23870919, 24837917, 22448669, 20060287, 20608752, 20310076
- HMOX1 (heme oxygenase 1): PMID 23349102, 23349102, 22652375, 21166417, 21166417, 23930663
- AKR1B1 (aldo-keto reductase family 1 member B): PMID 23926063, 20436292, 22703561, 20494645, 23586057, 23391283
- DET1 (DET1 partner of COP1 E3 ubiquitin ligase): PMID 20041285, 19921247, 19921247, 20435899, 23450167
- CARD16 (caspase recruitment domain family member 16): PMID 21427283, 23425305, 23733056, 20041285, 23450167, 24277841
- SHCBP1 (SHC binding and spindle associated 1): PMID 24654563, 22872496, 22144032, 22148517, 23017908, 22179997
- SFTPA1 (surfactant protein A1): PMID 23194545, 23425305, 23733056, 20041285, 20041285, 24277841
- REXO1L1P (REXO1 like 1, pseudogene): PMID 20494645, 20505357, 24723349, 24082492, 20614905, 20058864
- ACHE (acetylcholinesterase (Yt blood group)): PMID 22419270, 24995924, 24288662, 24374256, 24338976, 24456358
- OPTN (optineurin): PMID 24576765, 19765963, 20232121, 25005941, 25005941, 24039842
- CYGB (cytoglobin): PMID 21603861, 24741320, 19585468, 22660548, 25050307, 21496250
- RAPGEF1 (Rap guanine nucleotide exchange factor 1): PMID 23413995, 23723132, 24054266, 22201047, 23484081, 23155357
- CYCS (cytochrome c, somatic): PMID 21651957, 22842532, 22628017, 21948980, 24929515, 21058201
- PLPPR5 (phospholipid phosphatase related 5): PMID 23425305, 21545406, 22644767, 21533841, 22732243
- GPX1 (glutathione peroxidase 1): PMID 21218488, 20726236, 23109882, 21567508, 21314460, 20561945
- SOD1 (superoxide dismutase 1): PMID 24767066, 23646984, 24419046, 22930061, 22016781, 20505357
- HEBP1 (heme binding protein 1): PMID 23229494, 23349102, 23930663, 24838260, 21640154, 20621462
- AMY2A (amylase alpha 2A): PMID 23113982, 20355072, 20007686, 23017908, 21219654, 21385724
- PARP2 (poly(ADP-ribose) polymerase 2): PMID 22404116, 22659736, 23360684, 23645118, 24124611
- DECR1 (2,4-dienoyl-CoA reductase 1): PMID 24880552, 22120492, 21695376, 20934476, 23030449, 23443099
- TAOK1 (TAO kinase 1): PMID 24565673, 23392593, 22466397, 21090717, 22995384
- SLC7A1 (solute carrier family 7 member 1): PMID 21218488, 20726236, 21229312, 24116296, 19756399, 21567508
- DDR2 (discoidin domain receptor tyrosine kinase 2): PMID 23561223, 23590684, 23790899, 23268789, 23107685, 20537699
- CFB (complement factor B): PMID 20202130, 23528996, 24313673, 24319077, 23826347, 24399238
- TP53 (tumor protein p53): PMID 23192380, 24177565, 24929515, 24962676, 23442644
- REG3A (regenerating family member 3 alpha): PMID 22669605, 22126737, 20309578, 21210143, 21408135, 22548501
- CASP9 (caspase 9): PMID 23294316, 24929515, 24962676, 23869191, 23869191, 24377565

Compound: 3,4-Dihydro-2-phenyl-2H-1-benzopyran-3,4-diol
